Organism: Mus musculus
Source: Alliance of Genome Resources disease annotations
Evidence codes: IEA electronic annotation; TAS traceable author statement

Associated genes (1):
- Acbd5 (acyl-Coenzyme A binding domain containing 5): implicated, TAS (Acbd5<tm1a(EUCOMM)Wtsi>) PMID:33244184 | implicated via orthology, IEA based on ACBD5 (Hsa)

Disease: retinal dystrophy with leukodystrophy
A peroxisomal disease that is characterized by a peroxisomal enzyme deficiency caused by impaired very long chain fatty acid (VLCFA) metabolism and that has material basis in homozygous mutation in the ACBD5 gene on chromosome 10p12.
Identifier: DOID:0080946
Synonyms: ACBD5 deficiency; RDLKD
Parent terms: is a autosomal recessive disease; is a leukodystrophy; is a retinal disease; is a peroxisomal disease
